# LOVASTATIN

Organism: Homo sapiens
Source: Harmonizome dataset DGIdb Drug Targets 2026
Set type: drug
Association: protein-drug associations by data aggregation and curation
Measurement: association by data aggregation

A fatty acid ester that is mevastatin carrying an additional methyl group on the carbobicyclic skeleton. It is used in as a antilipemic drug and has been found in fungal species such as Aspergillus terreus and Pleurotus ostreatus (oyster mushroom). (Chemical Entities of Biological Interest Ontology, CHEBI_40303)

Genes (36):
- APOA5 (apolipoprotein A5)
- PXN (paxillin)
- CD14 (CD14 molecule)
- LIPA (lipase A, lysosomal acid type)
- HMGCR (3-hydroxy-3-methylglutaryl-CoA reductase)
- SOAT1 (sterol O-acyltransferase 1)
- APOB (apolipoprotein B)
- THBS1 (thrombospondin 1)
- CETP (cholesteryl ester transfer protein)
- TFPI (tissue factor pathway inhibitor)
- LEP (leptin)
- NT5E (5'-nucleotidase ecto)
- FDFT1 (farnesyl-diphosphate farnesyltransferase 1)
- LPL (lipoprotein lipase)
- LDLR (low density lipoprotein receptor)
- CYP3A5 (cytochrome P450 family 3 subfamily A member 5)
- PRL (prolactin)
- ABCG2 (ATP binding cassette subfamily G member 2 (JR blood group))
- AKT1 (AKT serine/threonine kinase 1)
- PPARA (peroxisome proliferator activated receptor alpha)
- NR1I2 (nuclear receptor subfamily 1 group I member 2)
- CDK2 (cyclin dependent kinase 2)
- PIK3CB (phosphatidylinositol-4,5-bisphosphate 3-kinase catalytic subunit beta)
- PIK3CG (phosphatidylinositol-4,5-bisphosphate 3-kinase catalytic subunit gamma)
- ABCB1 (ATP binding cassette subfamily B member 1)
- RORC (RAR related orphan receptor C)
- CYP3A4 (cytochrome P450 family 3 subfamily A member 4)
- SMN2 (survival of motor neuron 2, centromeric)
- SMN1 (survival of motor neuron 1, telomeric)
- CYP2D6 (cytochrome P450 family 2 subfamily D member 6 (gene/pseudogene))
- CYP2C9 (cytochrome P450 family 2 subfamily C member 9)
- CYP2C19 (cytochrome P450 family 2 subfamily C member 19)
- CYP1A2 (cytochrome P450 family 1 subfamily A member 2)
- IDH1 (isocitrate dehydrogenase (NADP(+)) 1)
- VDR (vitamin D receptor)
- EHMT2 (euchromatic histone lysine methyltransferase 2)

Link: https://dgidb.org/results?searchType=drug&searchTerms=LOVASTATIN
